tryptophan-tRNA ligase activity
Caenorhabditis elegans, Gene Ontology annotations

Catalysis of the reaction: ATP + L-tryptophan + tRNA(Trp) = AMP + diphosphate + L-tryptophanyl-tRNA(Trp).

Identifier: GO:0004830
Synonyms: tryptophanyl-tRNA synthetase activity
Parent terms: is a aminoacyl-tRNA ligase activity
Aspect: molecular function
Evidence codes: IBA biological aspect of ancestor; IEA electronic annotation; ISS sequence or structural similarity

Genes annotated directly (2):
- prx-10 (Peroxisome biogenesis factor 10;Tryptophan--tRNA ligase, mitochondrial): enables, IEA; ISS; IBA
- wars-1 (Tryptophan--tRNA ligase, cytoplasmic): enables, IEA; IBA
